Carnitine metabolism
Rattus norvegicus, PANTHER Pathway, Enrichment Map gene sets

Identifier: P02733
Note: members projected from human orthologs

Genes (1):
Sugct
